microRNA set: LAMA2
Species: Homo sapiens
Database: miEAA, miRTarBase mature

microRNAs (8):
hsa-miR-4511, hsa-miR-3133, hsa-miR-539-5p, hsa-miR-183-3p, hsa-miR-4452, hsa-miR-29a-3p, hsa-miR-29b-3p, hsa-miR-580-3p
